# Leprosy, Lepromatous

Organism: Homo sapiens
Source: Enrichr library DisGeNET
Set type: genes associated with a disease
Resource: https://www.disgenet.org

Genes (43):
- SCAF1 (SR-related CTD associated factor 1)
- HLA-DRB1 (major histocompatibility complex, class II, DR beta 1)
- DEFB1 (defensin beta 1)
- CD80 (CD80 molecule)
- KIR2DS1 (killer cell immunoglobulin like receptor, two Ig domains and short cytoplasmic tail 1)
- MASP2 (MBL associated serine protease 2)
- GEM (GTP binding protein overexpressed in skeletal muscle)
- KIR2DL2 (killer cell immunoglobulin like receptor, two Ig domains and long cytoplasmic tail 2)
- SELE (selectin E)
- IL12B (interleukin 12B)
- IL17A (interleukin 17A)
- SRA1 (steroid receptor RNA activator 1)
- MBL2 (mannose binding lectin 2)
- KIR3DL1 (killer cell immunoglobulin like receptor, three Ig domains and long cytoplasmic tail 1)
- FCN1 (ficolin 1)
- IL12RB2 (interleukin 12 receptor subunit beta 2)
- IL1R1 (interleukin 1 receptor type 1)
- CD40 (CD40 molecule)
- CYFIP1 (cytoplasmic FMR1 interacting protein 1)
- CTLA4 (cytotoxic T-lymphocyte associated protein 4)
- IL6 (interleukin 6)
- TNF (tumor necrosis factor)
- IL10 (interleukin 10)
- CD1D (CD1d molecule)
- VDR (vitamin D receptor)
- CCL18 (C-C motif chemokine ligand 18)
- SOX9 (SRY-box transcription factor 9)
- CCL17 (C-C motif chemokine ligand 17)
- TLR2 (toll like receptor 2)
- IL23A (interleukin 23 subunit alpha)
- LRP1 (LDL receptor related protein 1)
- CHERP (calcium homeostasis endoplasmic reticulum protein)
- EMC3 (ER membrane protein complex subunit 3)
- BW54
- FOXP3 (forkhead box P3)
- ICAM1 (intercellular adhesion molecule 1)
- RBM45 (RNA binding motif protein 45)
- DPEP1 (dipeptidase 1)
- CNBP (CCHC-type zinc finger nucleic acid binding protein)
- C1D (C1D nuclear receptor corepressor)
- CD28 (CD28 molecule)
- CD40LG (CD40 ligand)
- SLAMF1 (signaling lymphocytic activation molecule family member 1)
